Organism: Mus musculus
Source: MouseCyc, ConsensusPathDB

Genes (3):
Mthfd1, Mthfd2, Gart

Pathway: tetrahydrofolate salvage from 5,10-methenyltetrahydrofolate
